# iron ion transmembrane transporter inhibitor activity

Organism: Canis lupus familiaris
Source: Gene Ontology annotations
Aspect: molecular function
Evidence codes: IBA biological aspect of ancestor

Binds to and stops, prevents, or reduces the activity of an iron ion transmembrane transporter.

Genes annotated directly (1):
- HAMP (hepcidin antimicrobial peptide): enables, IBA

Identifier: GO:0097690
Synonyms: iron channel inhibitor activity
Parent terms: is a transporter inhibitor activity
